polycystic kidney disease 2
Xenopus tropicalis, Alliance of Genome Resources disease annotations

A autosomal dominant polycystic kidney disease that has material basis in autosomal dominant inheritance of mutation in the PKD2 gene on chromosome 4q22.1.

Identifier: DOID:0110859
Synonyms: adult polycystic kidney disease type 2; adult polycystic kidney disease, type II; APKD2; PKD2; polycystic kidney disease, type 2; polycystic kidney, type 2 autosomal dominant disease
Parent terms: is a autosomal dominant polycystic kidney disease
Evidence codes: IEA electronic annotation

Associated genes (2):
- pkd2l1 (polycystic kidney disease 2-like 1): implicated via orthology, IEA based on Pkd2 (Dme)
- pkd2 (polycystin 2, transient receptor potential cation channel): implicated via orthology, IEA based on PKD2 (Hsa), Pkd2 (Dme), Pkd2 (Mmu)
